Organism: Homo sapiens
Source: TransmiR v3, literature

Repressed microRNAs (55):
- hsa-let-7c: feedback loop; PMID 22370893
- hsa-mir-1: PMID 25237831
- hsa-mir-101: T24;EJ, Luciferase reporter assay; PMID 29445179, 21777817, 28515962, 25614281
- hsa-mir-101-1: feedback loop; PMID 24002871, 26718325
- hsa-mir-106a: HTR-8/SVneo;JEG-3, ChIP; PMID 32320706
- hsa-mir-124-1: HepG2;Hep3B, ChIP; PMID 31493246
- hsa-mir-125b: PMID 22370893
- hsa-mir-125b-1: SCC-9;CAL-27, ChIP, Luciferase reporter assay; PMID 34614259
- hsa-mir-129: nucleus pulposus cells, Luciferase reporter assay; PMID 34668273
- hsa-mir-129-2: PMID 27831649
- hsa-mir-137: IGROV-1, ChIP; PMID 30166592, 20368621
- hsa-mir-138-1: chondrocytes, ChIP; multiple myeloma cells, ChIP; PMID 33692439, 29743723
- hsa-mir-139: BEL7404;SMMC7721, ChIP; PMID 22370893, 38008711
- hsa-mir-141: PMID 25264103, 25542019
- hsa-mir-142: SUNE-1;CNE-2, ChIP; CD4 T cells, ChIP; PMID 30353102, 31431691
- hsa-mir-143: DU145, ChIP, DNA pull‐down assays; PMID 33589600, 26484567
- hsa-mir-145: DU145, ChIP, DNA pull‐down assays; HCT-116;HEK-293T;SW620, ChIP; PMID 33589600, 28921929
- hsa-mir-146a: PMID 24699235
- hsa-mir-155: PMID 24699235
- hsa-mir-181a: HEC-1, ChIP; PMID 34174908
- hsa-mir-181b: PMID 28184935
- hsa-mir-1929: HEK-293T, ChIP, Luciferase reporter assay; PMID 34057794
- hsa-mir-193a: CP70, ChIP; PMID 30582655
- hsa-mir-200a: feedback loop; PMID 25264103, 25542019, 25595591
- hsa-mir-200b: feedback loop; PMID 25264103, 25542019, 25595591, 25890085, 27272214
- hsa-mir-200c: PMID 25017995, 25264103, 25542019
- hsa-mir-204: UM-SCC1, ChIP; PMID 31938073
- hsa-mir-218: PMID 25943352
- hsa-mir-218-1: PMID 25526925
- hsa-mir-22: vascular smooth muscle cells;human umbilical vein endothelial cells;HEK-293T, ChIP, Luciferase reporter assay; MKN45, ChIP; Fibroblast-like synoviocytes, ChIP; HepG2;Hep3B, ChIP; PMID 33026112, 34608273, 35083555, 29316949
- hsa-mir-222: BGC823, ChIP; PMID 35765903
- hsa-mir-23a: feedback loop; PMID 25648270
- hsa-mir-26a: BEL-7404, ChIP; LNCaP, ChIP, Luciferase reporter assay; PMID 29653269, 38155599
- hsa-mir-26a-1: feedback loop; PMID 23538750, 26781064
- hsa-mir-26a-2: BEL-7404, ChIP; feedback loop; PMID 29653269, 23538750, 26781064
- hsa-mir-27a: feedback loop; PMID 25648270
- hsa-mir-29b-1: MDA-MB-231, ChIP; PMID 32754259
- hsa-mir-29b-2: MDA-MB-231, ChIP; PMID 32754259
- hsa-mir-30a: PMID 25890085
- hsa-mir-30b: PMID 23728339
- hsa-mir-30d: MDA-MB-231, ChIP; feedback loop; PMID 32754259, 24132643, 25890085
- hsa-mir-31: PMID 22264793, 22948084, 25341040, 25644061
- hsa-mir-320a: MKN45, ChIP; PMID 34608273
- hsa-mir-326: medulloblastoma stem cell‐like cell, ChIP; PMID 32920979
- hsa-mir-340: DU145, ChIP, DNA pull‐down assays; PMID 33589600
- hsa-mir-34a: PMID 26136075, 27594424
- hsa-mir-374b: HEK-293T, ChIP; PMID 36328133
- hsa-mir-381: Huh7, ChIP; PMID 35184652
- hsa-mir-429: feedback loop; PMID 25264103, 25542019, 25595591
- hsa-mir-484: HeLa;C-33A, ChIP; PMID 31810492
- hsa-mir-568: PMID 25311085
- hsa-mir-622: PMID 26404566
- hsa-mir-708: LNCaP;C4-2, ChIP; PMID 31583122
- hsa-mir-9-1: PMID 26800240
- hsa-mir-9-2: PMID 26800240

Regulated microRNAs, direction not stated (1):
- hsa-mir-217: PMID 25703328

Transcription factor: EZH2 (enhancer of zeste 2 polycomb repressive complex 2 subunit)
